Gene set: Joubert syndrome
Species: Homo sapiens
Database: Enrichr library Rare Diseases AutoRIF ARCHS4 Predictions
Set type: genes associated with a disease
Resource: https://amp.pharm.mssm.edu/geneshot/

Genes (200):
ABI2, ADGB, AFDN, AGBL2, AK7, ALMS1, APOBEC4, ARHGAP39, ARMC3, C11orf16, C11orf97, C1orf87, C2orf81, C6orf118, C7orf57, CAPS, CAPSL, CC2D2A, CCDC146, CCDC17, CCDC187, CCDC190, CCDC30, CCDC33, CCDC40,
CCDC60, CCDC78, CDHR3, CDHR4, CEP126, CETN2, CFAP100, CFAP126, CFAP157, CFAP206, CFAP221, CFAP263, CFAP276, CFAP43, CFAP44, CFAP45, CFAP46, CFAP52, CFAP57, CFAP65, CFAP69, CFAP70, CFAP74, CFAP90, CFAP91,
CHD7, CHST6, CIBAR2, CIMAP3, CIMIP1, CLXN, CNGA4, CR392000.1, CROCC, CYP2F1, DCDC1, DCDC2B, DNAAF1, DNAAF3, DNAH10, DNAH11, DNAH12, DNAH2, DNAH3, DNAH5, DNAH6, DNAH7, DNAH9, DNAI1, DNAI2,
DNAI3, DNAL1, DNALI1, DPYSL5, DRC1, DRC3, DRC7, DRC9, DTHD1, DYDC2, DYNC2H1, DZIP1L, ECT2L, EFCAB12, EFCAB6, EFHB, EFHC1, FAM216B, FAM227A, FAM81B, FANK1, FHAD1, FOXJ1, FRMPD2, FZD3,
GAS2L2, HOATZ, HSPA4L, HYDIN, IFT140, IFT172, IFT22, IFT38, IFT81, INTU, KIAA1328, KIAA2012, KIF19, KIF1B, KIF21A, LDLRAD1, LRRC10B, LRRC23, LRRC46, LRRC71, LRRIQ1, LRTOMT, MAP3K19, MAPK15, MARCHF10,
MCF2L2, MDH1B, MORN5, MPDZ, MS4A8, MYEF2, NEK10, NPHP1, NWD1, ODAD1, ODAD2, ODAD3, ODF2L, OSCP1, PIERCE1, PLCH1, PLEKHA5, PLEKHS1, POU3F3, PPIL6, PTK2, RFX3, ROPN1L, RP11-467J12.4, RPAP2,
RPGRIP1L, RSPH1, RSPH10B, RSPH10B2, RSPH4A, SANBR, SAXO2, SCGB1A1, SDK1, SLC4A8, SNTN, SPA17, SPAG16, SPAG17, SPAG6, SPAG8, SPATA18, SPATA6, SPEF1, SPEF2, SRGAP3, STK33, STOX2, TCTN1, TCTN2,
TEKT1, TEKT2, TEX9, TIPE1, TMEM231, TMEM232, TMEM67, TOGARAM2, TPPP3, TSNAXIP1, TSPAN19, TTC21A, TTC29, TTLL9, TUBA4B, UBXN10, VWA3A, VWA3B, WDR19, WDR38, WDR90, ZBBX, ZKSCAN1, ZMYND10, ZNF462
